# tufm

Organism: Homo sapiens
Source: Harmonizome dataset GeneRIF Biological Term Annotations
Set type: biological term
Association: gene-biological term associations from literature-supported statements describing functions of genes
Measurement: association by literature curation

Tu translation elongation factor, mitochondrial. This gene encodes a protein which participates in protein translation in mitochondria. Mutations in this gene have been associated with combined oxidative phosphorylation deficiency resulting in lactic acidosis and fatal encephalopathy. A pseudogene has been identified on chromosome 17. [provided by RefSeq, Jul 2008] (NCBI Entrez Gene Database, 7284)

Genes (2):
NLRX1, TUFM
